NECTIN1 (Homo sapiens): relations recorded in curated interaction databases

NECTIN1 interacts with AFDN (IntAct/BioGRID/HPRD) [PMID 10225955, 15811349]; CBL (BioGRID) [PMID 28381567]; CDH1 (BioGRID) [PMID 25468996]; FAM3C (IntAct) [PMID 32296183]; FGFR1 (BioGRID) [PMID 22955284]; FGFR2 (BioGRID) [PMID 22955284]; FGFR3 (BioGRID) [PMID 22955284]; GRIP2 (IntAct) [PMID 26787460]; HRAS (IntAct/BioGRID) [PMID 30194290, 30639242]; KRAS (IntAct/BioGRID) [PMID 30194290]; LGALS8 (IntAct/BioGRID) [PMID 26186194, 28514442, 33961781]; MAPT (IntAct) [PMID 35063084]; NECTIN3 (IntAct/DIP/BioGRID/HPRD) [PMID 12011057, 21982860, 22902367, 26186194, 28514442, 33961781]; NECTIN4 (IntAct/DIP/BioGRID/HPRD) [PMID 12011057, 21982860, 22902367]; NRAS (IntAct/BioGRID) [PMID 30194290]; PARD3 (HPRD) [PMID 12515806]; PICK1 (IntAct) [PMID 26787460]; PKHD1 (HPRD) [PMID 12515806]; PRNP (HPRD) [PMID 15146195]; PVR (IntAct/DIP/HPRD) [PMID 12011057, 22902367]; SDCBP (IntAct) [PMID 26787460]; SOCS1 (BioGRID) [PMID 28258213].
NECTIN1 is in a complex with PDZD11 (CORUM) [PMID 27044745].